Organism: Caenorhabditis elegans
Source: GTRD 18.06 (part 1 of 2)
Method: at least one ChIP-seq meta-cluster of the factor in the promoter, -1000 to +100 bp from the transcription start site

Bound genes (3766):
uggt-2, K12G11.12, Y71F9AM.7, F02E9.3, LLC1.120, pigx-1, vps-60, col-8, F17H10.1, rbc-2, npp-12, R53.9, F54E2.1, T14F9.2, C15C6.t1, cdl-1, ima-2, hsp-60, DL2.1, cpt-2, 21ur-14724, F59C6.15, mrps-24, sma-2, 21ur-5279,
F55H12.7, psf-1, M01H9.3, erh-1, Y68A4B.3, H08J11.t4, F54D8.7, algn-6, mrps-7, ZK816.3, mrpl-17, 21ur-11631, C51F7.3, apm-1, Y38E10A.24, F46B6.15, Y53G8AR.6, F20D12.10, F44B9.8, lido-7, Y62E10A.20, cysl-2, ntl-2.1, Y48G8AL.19, lrk-1,
21ur-14806, ugt-22, Y17G9B.5, 21ur-6510, rps-2, tif-1A, C39F7.7, Y75B12B.12, R53.4, Y39A1A.28, ZK262.t1, F17C11.15, mrpl-28, T10B5.13, F08G12.3, T22B2.9, R11.t1, 21ur-982, linc-108, wip-1, malt-1, C46F11.4, dhs-13, ugt-7, klp-18,
Y69A2AR.41, F28H6.t1, H21P03.7, F54D10.5, ess-2, copd-1, tos-1, acs-2, pole-4, C26F1.3, CD4.14, C34B4.2, T27F7.8, rbg-1, dhhc-14, Y39B6A.74, ubxn-1, ciao-1, T16G1.9, Y24D9A.10, iscu-1, C05C12.4, rbbp-5, 21ur-10547, Y71A12B.30,
eas-1, gex-4, ZK899.t1, rps-11, metl-6, F59A6.11, R04A9.t1, W04B5.3, Y39A1A.21, spig-16, clu-1, Y39A3A.4, ints-9, sac-2, rad-54.L, C01A2.4, W05H7.1, srr-10, set-17, linc-118, nsph-1.2, 21ur-78, T19E7.26, dhsl-4, cyd-1,
cfim-1, ama-1, Y55F3BR.1, C29F7.t2, Y75B8A.49, EGAP1.1, col-38, F22A3.11, F28C6.11, F39B1.t1, slc-17.5, C42D4.18, ubr-5, ugt-5, nduf-9, T04C12.24, rpl-6, gid-7, snx-13, F25B4.4, syp-3, T01B6.9, thoc-7, C41D11.3, R07E5.16,
wdr-46, F54D5.7, klp-13, F47G6.t1, R13G10.5, F16B12.6, 21ur-8200, F56A8.3, nrde-2, ugt-13, rbd-1, F27D4.4, F20G2.2, F59C6.19, anr-45, T24B8.12, ubr-4, F58G1.11, madd-3, mir-2213, Y55D9A.2, lbp-6, 21ur-14318, ampd-1, wdr-62,
kbp-1, Y54G11A.17, R04E5.9, F18E3.11, rpc-1, metl-2, C54E4.10, ect-2, Y39G8B.1, chmp-7, K02E2.11, K06H7.7, 21ur-11175, cytb-5.1, wht-7, F26G1.1, M02F4.1, F40F11.5, nhr-57, adm-2, C34E10.10, ZK829.13, egl-27, K07D4.2, K08E7.t1,
F47F6.15, lst-5, K10C3.10, F57B10.17, D1037.1, tag-124, Y50D4C.5, enu-3.1, cox-4, T20D4.13, flwr-1, frm-2, phka-1, gclm-1, mrpl-47, F18E3.13, R151.12, ZK795.3, dnj-10, B0272.4, W08E12.7, mrps-35, F59A2.5, F07E5.5, F36A2.3,
mir-66, plc-3, C24H12.4, T06E8.4, pbs-1, dagl-2, nhr-119, M01G5.1, Y71F9AL.9, hrg-7, mir-353, nex-1, K06H7.2, wbp-4, 21ur-10648, Y67D2.5, C02D5.4, Y48G1C.12, tbc-11, tag-342, hmg-4, C03H5.3, Y43F8C.22, WBGene00021803, K03C7.11,
sec-5, K06A4.13, btbd-10, srdf-3, icd-1, C18B2.4, mir-5549, hach-1, Y37E3.20, tkt-1, spin-4, ZC443.8, F44E7.9, C14B9.t2, ZK1127.5, F09C8.2, C37H5.15, K02D10.1, R10D12.13, sqv-6, 21ur-4706, F11A6.8, R02F2.1, ekl-4, Y116F11A.9,
C17H12.2, K07C5.2, gldi-8, 21ur-6489, his-41, ego-2, xpo-7, mir-239.2, H14A12.3, mir-4932, spds-1, sir-2.2, M04B2.11, rte-2, cap-1, epn-1, F53F10.7, ddo-2, 21ur-3758, ZC21.10, T19A6.1, pig-1, AH9.7, lpd-9, mir-1832.2,
snx-1, hrpk-1, mtcu-2, W05H12.4, C53A5.18, kel-3, R106.6, orc-5, Y54G9A.7, rpb-11, aco-2, knl-1, ZK816.8, C47E8.4, 21ur-14053, tbc-1, F28C10.3, plc-2, K02D10.3, mrpl-58, fshr-1, F53F8.5, R144.16, rgef-1, ire-1,
F54E7.10, gpx-1, rpac-19, uncp-18, mes-2, rpt-4, vps-4, cbp-1, lec-1, dcaf-1, W04C9.6, frg-1, Y116F11A.8, alh-9, W03A5.2, W01D2.8, tmem-107, ucr-2.1, eel-1, C18A11.t1, Y39A3CL.7, pcaf-1, 21ur-4707, sup-6, cul-3,
ain-1, hpo-8, unc-80, T24H10.1, T27F2.6, M117.12, K11D9.7, D1007.22, bet-2, 21ur-15210, ints-4, nse-4, vha-15, tctn-1, F56A8.10, C45B11.9, dna-2, Y52B11A.3, F18A11.3, tank-1, H01A20.3, pdi-2, copg-1, czw-1, W03C9.11,
C32D5.11, Y18H1A.11, dhs-11, F22E5.9, tbg-1, F17B5.10, lbp-9, C18H9.6, K07A1.t1, nhr-13, mir-253, nhr-182, Y4C6B.3, kel-1, romo-1, F55A12.16, Y113G7B.27, T26C11.10, C32F10.8, K08F8.13, C12C8.t5, usp-3, F36D3.1, W03C9.9, D1046.t1,
F58G1.12, nhr-104, rde-8, gmn-1, mask-1, rpl-32, ccdc-47, cic-1, eef-1B.1, dcp-66, 21ur-10615, fars-1, Y45G12C.1, T23F1.t2, phf-15, sec-61.G, simr-1, angl-1, T09A5.15, hyls-1, bir-1, hlh-30, pas-4, ssl-1, 21ur-12468,
F40F11.3, sls-2.4, lin-9, W06B11.7, unc-115, H06A10.t1, fbxa-3, Y57A10A.38, Y44A6C.4, cgp-1, unc-45, ugt-64, act-2, rps-27, Y54E10A.10, T11G6.2, acs-6, rpsa-1, F18C5.13, fkb-2, nhr-88, rps-3A, ctnb-1, F33H2.3, R04D3.t3,
micu-1, 21ur-15674, rps-25, lgg-1, fcd-2, acs-21, Y37E11C.3, F40F12.9, npp-5, C08F8.9, hrpu-1, lin-54, hex-3, T04C4.3, C06A6.14, egl-30, rpl-18, cox-10, F09B9.7, T24G10.2, W06H8.4, C16A3.11, C14C10.8, ndua-2, ssup-72,
F02E9.5, F17E5.2, arrd-20, 21ur-11395, ima-1, T13C5.6, R10E9.3, 21ur-10474, C14A11.2, 21ur-15414, C15H11.11, Y71G12B.44, T23F11.10, 21ur-9569, K08E7.11, algn-13, F28F5.6, rpl-14, lmd-2, eif-3.H, F09E5.9, rpn-13, F09B9.t1, asg-1, ifbp-1,
manf-1, tre-1, C32D5.8, bud-31, linc-143, C34E11.9, C40H5.t1, ife-2, agt-2, R04E5.t6, let-70, rbr-2, W02G9.t2, snr-6, 21ur-5867, rack-1, C54G4.16, 21ur-11529, cdk-11.1, F41D9.t3, Y7A9D.66, ccf-1, ets-6, cnk-1, F26E4.14,
W02H5.11, Y53C10A.20, sls-2.2, lsm-5, M106.6, ghi-1, haf-6, F22A3.13, Y23H5A.9, mir-4929, Y57E12AL.6, madf-9, fbxa-176, Y97E10C.1, ajm-1, hip-1, 21ur-12119, kat-1, 21ur-8889, T07A9.12, sel-9, supr-1, T28B11.13, aipl-1, rnf-1,
sto-1, T24B8.22, Y111B2A.12, K11H3.t2, zip-2, nhr-92, T27A3.12, mir-52, cyp-33C4, dhs-8, rpn-1, crt-1, mcm-2, kin-3, scav-6, attf-2, Y41D4A.4, prmt-1, Y41E3.459, fkh-9, sls-2.9, top-2, snr-4, C10F3.15, Y56A3A.33,
alg-2, sec-12, seip-1, R12E2.13, T04C12.8, ppgn-1, F39B1.5, rps-15A, scav-3, C16C2.7, F49C12.9, K03C7.9, pri-2, C17H12.35, abts-1, hsp-3, Y71G12B.13, F31F7.5, arp-11, dhhc-10, F13B9.9, aps-3, ZK593.13, haf-7, lin-23,
math-33, mfsd-13.1, T19B4.8, C15C6.5, F13A7.11, F13D12.11, T02C12.6, B0511.17, klp-15, K09A11.t1, T04F8.t1, ZK418.5, 21ur-14492, fbxa-49, C09G1.2, F20D1.3, try-5, rps-21, T08B2.t1, rpl-7, spp-3, H06I04.8, C14F5.10, unc-85, asg-2,
symk-1, F29C4.12, Y57G11B.4, npr-23, ubc-3, sec-24.1, rpb-7, lin-13, 21ur-13480, Y54E10BR.2, 21ur-1784, rte-1, Y105C5A.1272, cye-1, fbxa-90, F19H6.t1, F09G2.2, F31F7.1, rpl-22, epg-4, tomm-20, hlh-11, 21ur-15103, daf-15, tdpt-1,
M05B5.7, maea-1, spe-6, C49G7.10, rpt-3, F25H2.15, F09G2.14, F38G1.t2, W01D2.7, T27E9.2, trpp-11, Y39B6A.34, srr-4, Y49E10.34, K09A9.9, C26C6.13, emb-1, Y71H2AM.20, sly-1, T10B5.4, C41C4.9, clec-72, C06A6.2, cct-1, F38B2.2,
mdt-26, 21ur-8766, T27A1.1, pvf-1, lys-8, nhl-3, attf-3, fbxa-76, Y32G9A.15, tiar-2, meic-1, cmk-1, fbxa-97, mmad-1, R07E4.5, mir-5595, fbxc-19, ttc-7, 21ur-12120, 21ur-13651, mif-4, atg-9, Y48C3A.20, ints-11, Y110A7A.24,
F17A9.4, ppfr-2, C53C7.t2, ctf-8, gst-9, rpb-4, clpp-1, clsp-1, rad-51, Y75B8A.18, gst-42, mif-1, C26C6.14, Y37E11AM.2, 21ur-7825, pus-1, lys-2, ivns-1, Y51H7BR.t1, wapl-1, F01G12.t1, F25D7.11, cul-1, mpz-5, dpy-22,
selt-1.1, molo-1, cyc-1, gst-7, rpl-36A, knl-3, C53H9.3, nola-3, fubl-3, R102.4, ttr-48, Y32B12B.2, pde-12, Y38A10A.10, lin-46, mdh-2, T25C12.8, F22F7.7, F37F2.2, T28D6.13, F22D6.8, klp-16, T21B4.20, bbln-1, taf-3,
M01H9.6, Y92H12BR.2, npp-18, ile-2, islo-1, C30E1.9, nsun-1, C35D10.18, B0250.19, fbxa-63, larp-1, ubc-9, phb-2, Y53H1A.2, mir-4920, K07A1.10, T20G5.17, tufm-1, nol-10, sas-5, pir-2, Y53F4B.47, R11B5.t1, R07E3.4, Y59A8B.24,
Y105C5B.5, gldi-4, ZK970.10, F32B5.17, bub-1, F08G2.10, ZK994.t2, R186.3, ZK484.9, isw-1, abhd-11.2, W06H8.12, C38C6.t1, tcab-1, pck-2, rnp-2, F54F12.5, ZK829.7, nfm-1, F10G7.9, R05F9.9, F21F8.6, M28.8, F16A11.9, Y75B8A.23,
sluh-7, F56A11.5, cebp-2, K11H12.12, emr-1, Y39A3CL.4, ubql-1, F59F5.9, T23B3.2, K04B12.8, Y17G7B.24, D1046.6, C07A9.14, F28F5.t1, ahcy-1, gmpr-1, gsa-1, eef-2, R11B5.12, npp-23, F54C9.16, attf-5, gbh-2, cox-5B, Y53F4B.36,
icd-2, ric-19, W03C9.5, cest-5.1, R13.6, dnpp-1, ddx-17, C18A3.12, sym-4, rft-2, coa-3, F27C1.17, pold-1, wdr-23, mrpl-19, C52E4.8, rsp-6, spk-1, edc-4, clp-9, mrps-15, ucr-1, F32B5.9, D2021.5, srpr-2.2,
slc-36.1, 21ur-6721, mdt-1.2, ucr-2.2, tmed-10, F17H10.8, F57G12.6, F10E9.4, R03G5.6, nhr-154, mir-239.1, H06I04.13, 21ur-13808, 21ur-13226, csb-1, slc-36.3, dyf-11, T07A9.15, sdha-1, 21ur-11432, rps-14, natb-1, F25H8.2, Y92H12BM.1, nhr-12,
pfd-4, ZC47.8, W08F4.3, Y71F9AR.2, nra-2, 21ur-9475, Y17G7B.25, pbs-6, nhr-203, R05F9.14, col-72, F56B3.11, Y110A2AL.t2, ruvb-1, F40F9.15, F53H4.4, prel-3, H06I04.12, C53C7.t1, T27F2.5, cdk-7, E02D9.1, F21F3.6, C16H3.t1, C09E7.7,
C37A2.8, gfi-3, C24H11.2, nas-10, nhr-117, gly-5, F18G5.6, tmed-1, nrd-1, ccnk-1, mrps-17, citk-2, 21ur-356, lin-40, ppm-1.A, ZK622.t1, sds-22, C47D12.2, Y47D3A.1, T21D12.7, mtr-4, mppa-1, F56F3.10, smc-6, R07E4.3,
mogs-1, clec-87, F54C9.12, Y34D9A.3, T18H9.9, hrg-10, nfx-1, 21ur-14251, ZK637.6, 21ur-1261, F52E10.7, C29E4.12, Y40C5A.17, F43A11.8, nhr-65, 21ur-12279, faah-2, mak-2, nhr-47, F18C5.t1, git-1, let-754, fbxa-180, Y53C10A.18, trap-3,
tsfm-1, C23G10.7, C54E4.5, 21ur-97, R74.7, Y59A8B.12, F58H1.3, C10E2.1, W02F12.4, C54D10.10, prdx-2, K09F6.13, thoc-5, F42G8.16, C30E1.t1, tag-72, D2005.4, ril-1, hrpa-1, rpl-18A, C27F2.9, rpl-27A, F44E7.13, pph-4.1, K10D2.5,
hsp-110, C35E7.t1, 21ur-10927, F52C9.t1, phb-1, 21ur-1525, ZK816.9, mel-26, T28F4.1, ash-2, C18C4.17, pqn-70, T19F4.6, W03F8.4, ZK622.4, pqn-87, semo-1, 21ur-11836, vps-32.1, kle-2, tmyb-1, 21ur-8796, hrg-1, set-16, timm-23,
gst-27, Y82E9BR.27, F39H2.3, smgl-2, spot-1, F28H6.9, sec-3, C09E8.1, F17C8.10, set-21, C50H2.16, bath-42, 21ur-844, wve-1, clec-104, nac-3, C42D8.14, paqr-1, chaf-1, xdh-1, rsr-1, Y54G11A.7, vha-9, gdh-1, usip-1,
T01C1.t1, F22D3.4, swsn-3, B0350.t1, 21ur-14027, C18A11.t2, F55A11.13, baf-1, cest-4, vps-51, Y24F12A.1, F38E11.10, vbh-1, acs-19, nos-3, 21ur-15024, 21ur-10079, 21ur-8835, nhr-142, unc-94, C47E12.2, rplp-0, grk-1, tars-1, mrpl-18,
F11A10.9, catp-7, F02D10.11, E01B7.2, F54B11.9, rsp-2, K11C4.6, rps-6, C09H10.5, F41B4.3, Y66D12A.10, vps-28, smn-1, T22D1.19, snr-1, B0280.22, F56G4.6, F56C9.10, cpf-2, ZK945.12, R166.2, ndab-1, snf-6, M163.11, sco-1,
ndus-8, fbxa-33, T08A9.15, F43C11.14, mbk-1, Y46G5A.18, spat-2, Y47G6A.14, 21ur-7600, ZK546.18, ZK643.9, T28B8.1, T19D2.11, xnd-1, melo-1, kbp-4, K02A4.4, T21B10.4, 21ur-8961, mib-1, nhr-183, ulp-2, ZC443.3, ssb-1, R12C12.13,
nhr-34, F48C1.6, T04F8.15, rnh-1.0, T28B4.t1, F44E5.14, C24G6.12, W02C12.4, rps-17, Y38F2AL.12, nduf-2.2, linc-60, rpl-10L, K03B8.18, F08F3.12, gas-1, K08F9.4, ubxn-3, chil-23, ubc-7, Y73B6BL.29, ran-3, msp-38, cgh-1, sls-2.16,
pole-1, F39B2.3, C51E3.10, R07B1.5, Y54G2A.t3, T22C1.12, 21ur-2893, F29A7.4, 21ur-6618, 21ur-12798, acl-2, rbm-42, F26H11.4, mxl-2, Y57G11C.3, idhg-1, Y66D12A.21, mif-2, Y53C10A.17, rfl-1, rpl-3, cyn-1, C25A1.1, gtbp-1, T07E3.3,
ned-8, cdk-1, vps-72, Y39E4B.6, akap-17A, ags-3, K08E5.10, T25E4.t1, sax-2, ZC477.3, lelo-4, sri-5, tost-1, gst-1, C31E10.5, cccp-1, 21ur-847, cox-5A, dao-5, myrf-1, C33A11.2, Y59E1B.5, csn-1, C16H3.6, H43E16.1,
ZK546.5, srd-4, dlc-1, fan-1, nmat-2, mdt-19, C02B4.3, lis-1, F33H2.2, F08G2.4, B0523.6, C05D2.16, spd-1, F54F2.13, imb-1, fbxa-79, rpl-10a, F22F1.t6, D2096.14, mrck-1, Y55F3BR.6, nduc-2, Y71F9AL.10, zfp-1, Y38F2AR.16,
pdp-1, Y38E10A.33, K01G5.10, nduf-11, lbp-4, hda-11, eat-16, rpb-3, pas-1, 21ur-6138, F08G2.17, C06A5.3, C07C7.3, 21ur-12380, E01G4.7, T19C3.11, Y59C2A.3, smu-1, F28C1.12, F30H5.4, F57C12.2, mtm-3, ubc-18, K09C8.11, cyk-3,
H37A05.6, gasr-8, usp-14, mcm-7, H08J11.t5, Y71G12B.10, B0212.t1, Y75B8A.28, nhr-49, C05D2.13, C16C10.4, C07E3.15, nspc-17, CD4.18, trap-4, C35B1.2, akir-1, K03B8.t1, 21ur-12242, F55A11.10, K09D9.1, linc-2, eif-2Bdelta, K09E9.4, F08G2.12,
C46H11.2, F40B5.2, Y45G12B.2, C14F11.15, fbxb-58, T15B12.t1, F32A11.1, nhr-209, F20D1.13, ZK973.8, lin-10, C24G6.10, B0250.15, 21ur-8477, arf-1, 21ur-13046, ppm-1.H, gei-6, mma-1, fbxc-23, C18B12.9, trr-1, M28.13, comt-3, sws-1,
F57B9.1, T10E9.2, 21ur-8573, smcl-1, fbxa-51, 21ur-10205, rpl-29, F02C12.3, lem-2, pcp-2, M7.15, his-24, F20H11.4, 21ur-8265, F56F4.11, 21ur-13952, C04G6.12, cct-6, W02D9.2, F21D5.7, eif-6, Y39B6A.t9, F29G9.10, 21ur-10270, Y87G2A.1,
farl-11, rps-20, syf-3, his-62, vhp-1, F41A4.t1, F47F6.13, WBGene00016041, flp-23, Y106G6E.7, F10B5.2, C37C3.9, mdt-6, K02G10.14, T28B11.17, sup-5, ska-3, C37H5.5, B0041.9, Y53F4B.14, snrp-40.1, vha-16, Y61A9LA.10, C55A6.1, F42D1.5,
B0491.6, Y69A2AR.18, rde-3, 21ur-2376, 21ur-409, ZK945.13, cdc-48.2, R12C12.6, enee-1, B0303.4, npp-13, 21ur-3341, ZK285.2, K02B12.t1, C01C4.5, C27C12.4, ZK899.10, spcs-2, vha-13, ndc-80, 21ur-1880, reps-1, nhr-58, K03H6.4, Y4C6B.t1,
Y48G8AL.18, Y38F2AL.10, pfd-6, rad-54.L2, srpr-1.1, spe-48, R06C1.4, pifk-1B, B0035.19, pch-2, C14A11.9, sec-61.A, klp-7, Y111B2A.25, mrpl-55, F22E5.6, 21ur-11604, mff-2, rsl-24D1, rund-1, Y71G12B.37, C26F1.14, rps-9, K08F11.7, mir-56,
F57A8.1, ZC13.11, 21ur-2361, pqn-21, eif-3.C, eef-1B.2, trxr-1, F36A2.9, cyn-10, K05C4.2, rpl-26, sre-23, Y48G8AL.17, polh-1, T28D9.1, pcn-1, F58G1.2, atx-2, pqn-51, lpd-3, Y46E12BL.2, smg-2, sld-2, 21ur-5629, ogt-1,
sel-5, F49D11.13, col-2, F29C4.9, C56C10.15, tag-280, pas-2, Y20F4.11, ech-2, ZK484.10, rps-26, Y62F5A.12, F52C9.10, epg-7, mir-2207, ints-6, Y69A2AR.39, vha-1, F13C5.2, mex-1, dnj-16, Y24D9A.9, zwl-1, atp-1, 21ur-138,
pghm-1, ddi-1, C08E8.12, atad-3, npp-14, ZK673.2, cup-2, aars-2, Y55F3BR.16, hcp-6, F59B10.7, usp-33, 21ur-3901, ergi-3, C01G8.10, 21ur-3653, R10E11.9, rbm-28, nhx-5, miz-1, copa-1, nhr-287, R11E3.1, aps-2, drr-2,
gst-4, grwd-1, npp-19, cyb-1, ccar-1, dnj-14, 21ur-8108, aakg-4, F19G12.10, F16G10.6, H06I04.11, dnj-28, Y47D3A.14, F59G1.4, cra-1, Y54F10AM.6, dhs-1, F17H10.t1, Y94H6A.5, rpoa-12, C04A11.t1, T06D8.9, lsy-2, Y51H7BR.9, F12F6.1,
C02F5.10, C18E9.5, aakb-2, F59A7.8, 21ur-12859, 21ur-14513, exos-4.1, M57.t1, tmbi-4, rps-23, T10B10.14, M04B2.12, C18B12.4, Y41D4B.4, pmk-2, W09G10.t3, madf-8, F12F6.11, mai-2, Y111B2A.34, chst-1, rad-23, col-42, K04G2.15, F31E9.3,
spgt-1, lin-28, C50E3.5, iff-1, T25C12.7, ipla-6, ceh-39, T06D8.11, pud-3, F48E8.8, slc-30A9, 21ur-6681, lin-59, adbp-2, Y39A1A.22, ldb-1, Y95B8A.t1, hif-1, 21ur-15317, H08J11.13, F20D6.11, F22F1.t5, Y25C1A.8, W02H3.t1, F31F7.6,
F14F7.t1, emc-6, lsm-6, T14F9.20, alh-10, T21B4.18, 21ur-1815, ZK265.10, maa-1, ubxn-2, pro-1, uba-1, pisy-1, mars-1, 21ur-8832, B0035.3, lst-6, C56A3.5, Y38E10A.t1, Y38A10A.8, rps-13, haf-3, drap-1, mrpl-49, bag-1,
unk-1, F17C11.12, ftn-1, fau-1, tag-65, Y49E10.16, gst-36, fbxa-124, set-26, T03F7.14, W09D6.t2, 21ur-15276, rpn-9, phm-2, sls-2.17, sod-1, 21ur-11355, jtr-1, T03E6.13, mics-1, R01H5.t1, C30C11.14, F39B2.14, 21ur-14906, T10B5.3,
unc-59, lin-49, F37B12.11, misc-1, K07D4.1, F09E5.22, Y37A1B.t1, cebp-1, cls-2, fce-2, C09G9.1, rps-18, smrd-1, K08D12.3, Y37E3.22, Y37A1B.332, klp-19, F38A1.8, 21ur-13318, rpl-37A, atm-1, slc-25A42, amx-1, R13A5.16, arid-1,
T23F1.8, sti-1, zfp-3, tent-5, Y37A1B.334, F52H2.t1, dnj-22, hrg-11.2, kgb-1, gpap-1, slc-17.6, ippk-1, ZK822.t1, rpl-8, K02B9.6, F42A10.12, aha-1, act-4, cyp-33C7, glr-6, T22B7.7, rsy-1, srh-16, Y75B8A.41, rga-8,
irld-6, rad-8, erp-44.1, 21ur-4913, Y41C4A.11, pnc-1, smu-2, F52D10.7, C55B6.6, isp-1, 21ur-11705, rbg-2, Y37B11A.3, Y81G3A.1, cids-2, snb-1, mboa-7, lias-1, gfm-1, F22D6.9, mrpl-23, uba-5, kola-4, mog-1, rib-2,
C40C9.11, lep-2, R106.8, cox-6B, rpl-13, F12F6.14, C45B11.8, 21ur-7683, K02A4.t1, T23F6.3, T19E7.25, K07C5.11, lact-9, F26F12.15, elb-1, W09G10.t1, T28D6.10, Y17G7B.18, rsp-8, fbxa-85, R04E5.17, K12H6.6, alx-1, Y67A10A.14, ech-5,
gob-1, akt-2, K02D10.8, F32E10.10, btb-9, sop-3, rpt-2, szy-20, C02D4.15, C07H6.9, rpl-15, Y38F2AR.14, T25E4.3, 21ur-10581, gcn-2, crn-4, 21ur-3045, 21ur-8209, C51F7.4, K08D8.3, pfd-1, F56D2.5, chch-3, C29E4.15, 21ur-5791,
rpr-1, cpz-1, gst-38, C41C4.11, mir-241, tag-340, C16D9.t2, cup-14, sdhd-1, tin-9.2, F42A10.11, F28B12.1, lim-8, C04A2.16, Y105C5A.1268, his-61, B0302.5, got-2.2, F44E7.5, cct-5, mcm-3AP, C16B8.t3, vps-33.1, C36B7.6, abhd-12,
unc-60, 21ur-3147, C09G5.7, F44E5.4, nkat-3, fbxb-85, 21ur-12794, pqn-20, F57B10.16, C25A1.15, srz-62, W06H8.6, Y39A3CL.3, mut-15, ubh-4, C24H11.13, shc-1, glel-1, ahsa-1, Y47G6A.21, abhd-5.2, nmad-1, hst-1, H36N01.1, C06A1.9,
W09C5.1, madf-2, B0464.6, C43G2.30, scl-2, F48A11.4, mdf-1, 21ur-10734, C06B3.7, sls-2.18, natc-1, C04A2.t1, M163.13, eif-2Bbeta, T03E6.t1, 21ur-5229, sem-5, K02B12.11, fahd-1, vha-17, Y53G8AR.10, Y59C2A.2, 21ur-2607, W02B8.11, C46C11.5,
C02F12.t1, Y37A1B.330, F31E3.10, F42F12.14, mrpl-44, 21ur-6356, Y17G7B.12, T23H4.t1, H14E04.2, aex-5, twk-5, C36E8.11, C02B10.3, cept-2, pept-1, F22B3.16, sam-4, C02B4.t1, C49A9.10, tin-13, H20E11.3, R11.t2, F54D8.6, dog-1, F11A10.6,
F53G12.12, mppb-1, col-71, 21ur-13424, dbt-1, 21ur-2469, wdr-5.3, nefr-1, osgn-1, F35F11.4, F09E5.18, F44E7.4, usp28, linc-153, eif-2Bepsilon, rpl-17, mcm-6, W02H5.17, C17C3.3, B0495.5, cyl-1, prx-19, syf-2, spig-12, K07H8.14,
snrp-3, T24E12.13, F01D5.12, serp-1.1, Y58A7A.4, C06B3.6, T28D9.13, nol-56, unc-23, ugt-48, C03B1.13, F58B4.6, scc-3, F13H10.8, F36A2.7, 21ur-14646, fbxc-44, R53.11, mdt-22, rsp-1, 21ur-15445, nep-17, C14B9.10, F08G2.5, B0024.11,
21ur-13723, ttc-37, lmp-1, F43C1.7, F26F2.7, ragc-1, C17G10.14, ccch-3, Y73E7A.1, ugt-20, H09I01.2, srh-237, paa-1, mir-64, ZK643.5, ubc-20, Y34D9A.8, swsn-6, hst-2, F52B5.10, D1046.11, C52E2.2, nssp-71, R04D3.t2, F25E5.8

Factor: skn-1 (BZIP domain-containing protein;Protein skinhead-1)
